Organism: Homo sapiens
Source: Rat Genome Database disease ontology annotations
Evidence codes: EXP inferred from experiment; IAGP association of genotype and phenotype; ISS sequence or structural similarity

Genes annotated directly (2):
- MOCS1: IAGP from ClinVar PMID:25741868
- MOCS2: EXP from CTD; IAGP from ClinVar; IAGP from OMIM; 6 more

Disease: molybdenum cofactor deficiency type B
A molybdenum cofactor deficiency that has material basis in homozygous or compound heterozygous mutation in the MOCS2 gene on chromosome 5q11.
Identifier: DOID:0111163
Synonyms: combined deficiency of sulfite oxidase, xanthine dehydrogenase and aldehyde oxidase type B; MOCODB; MOCODB1; MOCOD type B; MOCS2-RELATED CONDITION; MOLYBDENUM COFACTOR DEFICIENCY B1
Parent terms: is a molybdenum cofactor deficiency
